Organism: Drosophila melanogaster
Source: FlyEnrichr library GO Molecular Function 2018
Set type: genes annotated to a Gene Ontology molecular function

Genes (13):
aay, awd, CG31924, CG5556, CG5561, CG5565, dUTPase, Fen1, Fign, Gs1l, Miro, Nmdmc, spel1

Gene list: magnesium ion binding (GO:0000287)
